Organism: Homo sapiens
Source: Harmonizome dataset GO Cellular Component Annotations 2015
Set type: cellular component

Genes (9):
ADD1, ADD2, CAPZA3, CAPZA1, CAPZA2, CAPG, CAPZB, MTPN, CARMIL2

Gene set: f-actin capping protein complex
A heterodimer consisting of alpha and beta subunits that binds to and caps the barbed ends of actin filaments, thereby regulating the polymerization of actin monomers but not severing actin filaments. (Gene Ontology, GO_0008290)
Link: http://amigo.geneontology.org/amigo/term/GO:0008290
